Organism: Homo sapiens
Source: ChEA3 tissue library, fibroblast
Content: genes co-expressed with the factor in samples of this tissue

Co-expressed genes (300):
CTC-457E21.7 RP11-697E23.1 RP1-32I10.11 RP1-138A5.2 CH17-60O17.6 RP11-299H22.4 AC103563.3 TRAJ19 RP1-48J14.1 RP1-229K20.8 MTCO3P31 AC007967.4 RP11-248E9.1 IGHV3-75 RP11-368M16.8 RP11-31A23.1 RP11-373D7.1 RP11-529A4.5 FABP12P1 RP11-388E23.3 RP11-488I4.2 IGHVIII-47-1 RP11-507F16.1 AL591704.9 RP11-1113L8.2
AC007908.1 RP11-61K20.1 RP11-776A13.4 IGHV3-47 IGLVVI-25-1 AC107399.1 RP11-192I24.1 AC011233.2 TRAV12-1 RP11-524L6.3 TRBV12-1 OR10J2P OR5D13 RP1-269O5.3 RP4-810F7.1 MTRNR2L9 XKRY SSX11P TRBV3-2 OR4A3P RP11-23B7.4 RP11-693I21.1 IGLVIV-65 LL22NC03-24A12.8 RP11-358N4.5
KRTAP19-6 RP1-91N13.1 RAB9AP2 RAB9AP5 OR2AS2P IGLVI-68 IGKV1D-32 RP11-810F22.1 OR4A48P RP4-668E10.2 CYP4A44P RP4-724P12.2 RP11-380N8.6 RP11-567B20.1 OR4K13 RPL32P14 IGKV2OR2-1 RBM22P7 IGLJ7 IGKV2D-38 RP11-656A10.1 SLC20A1P2 RP11-962G15.2 POU5F1P7 SIGLEC26P
TXNL1P1 KRTAP20-3 IGKV2OR2-10 TSPY14P IGKV2-10 LLNLF-191E4.2 PGBD4P5 OR5BQ1P AC009892.5 IGLVIV-59 OR4R1P CTD-3073N11.5 RP11-408E5.8 DNAJC19P4 SNRPFP3 RPEP5 RP5-945F2.1 RP5-1014O16.9 AC007967.2 KRTAP20-4 TSPY23P RP11-373F14.1 RP11-373F14.2 CYP3A54P GU182351.11
IGHVII-53-1 IGHV1OR16-4 RP4-657M3.2 RP11-543F8.3 RP11-73B8.3 RP1-118J21.24 RBMY2AP MTCO1P56 RP11-139F9.1 RP11-344N17.13 RP11-42I10.3 RP11-790L1.3 RP11-812E19.12 YWHAEP2 RP11-762J3.1 MTND3P20 RP11-5K16.3 RP11-432M8.20 RP11-475F14.1 RP11-17E15.1 RP11-536P16.3 AC005042.1 AC006499.9 AC007322.5 AC008622.1
AC008641.1 AC008746.10 AC010154.2 AC010518.3 AC011380.1 AC012363.1 AC015818.6 AC016734.1 AC017019.1 AC018902.1 AC022210.1 AC026449.1 AC055866.1 AC063956.1 AC063956.2 AC069499.1 AC073130.2 AC087499.8 AC098784.1 AC104581.1 AC105009.1 AL135842.1 AL138751.1 AL158839.1 AL162426.1
AL356135.1 AP001888.1 CH17-184J24.3 CH17-184J24.4 CH17-184J24.5 CH17-212P11.6 CH17-220P3.1 CH17-220P3.2 CH17-220P3.3 CR759815.1 CR847794.1 CT476828.1 CT476828.10 CT476828.12 CT476828.13 CT476828.14 CT476828.15 CT476828.16 CT476828.17 CT476828.18 CT476828.19 CT476828.2 CT476828.23 CT476828.24 CT476828.25
CT476828.3 CT476828.4 CT476828.6 CT476828.7 CT476828.8 CT476828.9 CTD-2057D4.2 CTD-3216D2.4 CYP3A137P DASS-397D15.4 DASS-397D15.5 DEFA1B DUX4L12 FAM197Y1P GS1-388B5.8 GU182339.6 GU182343.5 GU182352.6 GU182354.3 GU182354.5 GU182358.3 HCG19P HLA-N IGHD1-1 IGHD1-14
IGHD1-20 IGHD1-26 IGHD1-7 IGHD1OR15-1A IGHD1OR15-1B IGHD2-15 IGHD2-2 IGHD2-21 IGHD2-8 IGHD3-10 IGHD3-16 IGHD3-22 IGHD3-3 IGHD3-9 IGHD3OR15-3A IGHD3OR15-3B IGHD4-11 IGHD4-17 IGHD4-23 IGHD4-4 IGHD4OR15-4A IGHD4OR15-4B IGHD5-12 IGHD5-18 IGHD5-24
IGHD5-5 IGHD5OR15-5A IGHD5OR15-5B IGHD6-13 IGHD6-19 IGHD6-25 IGHD6-6 IGHD7-27 IGHJ1 IGHJ1P IGHJ2 IGHJ6 IGHV1-14 IGHV1OR16-2 IGHV3-37 IGHV3-52 IGHV3-54 IGHV3-65 IGHVII-62-1 IGHVII-65-1 IGHVIII-11-1 IGHVIII-22-2 IGHVIII-5-2 IGKV2-36 IGKV2-38
IGKV2-4 IGKV3-34 KB-1582A10.2 KRT18P53 KRTAP19-11P MAS1LP1 MICG MRPS5P3 MTND1P1 NMTRS-TGA3-1 OR2AQ1P OR2T7 PRR20FP RBMY2YP RP1-197O17.3 RP1-66C13.2 RP11-1437A8.2 RP11-1437A8.7 RP11-145M9.2 RP11-147B8.3 RP11-157B13.10 RP11-168J5.2 RP11-23E10.5 RP11-23E10.7 RP11-324E6.8
RP11-32B5.4 RP11-366N18.5 RP11-395E19.5 RP11-417P24.1 RP11-432M8.4 RP11-467N20.8 RP11-468N14.3 RP11-468N14.8 RP11-483E23.10 RP11-483E23.12 RP11-529J17.5 RP11-536P16.11 RP11-552E4.4 RP11-552J9.13 RP11-564H18.1 RP11-56L13.6 RP11-586K12.7 RP11-726G23.8 RP11-932O9.3 RP4-608O15.3 RP4-655C5.7 RP5-905H7.6 RP6-166C19.12 RP6-166C19.13 RP6-166C19.15

Transcription factor: TGIF2LX (TGFB induced factor homeobox 2 like X-linked)
